Relations of Homo sapiens HEXIM1 in curated interaction databases, through Pathway Commons (part 2 of 2)

HEXIM1 interacts with MEN1 (HPRD) [PMID 15199122]; MEPCE (IntAct/BioGRID) [PMID 17643375, 24981860, 26186194, 28514442, 29845934, 33961781]; METTL17 (IntAct/BioGRID) [PMID 24981860]; MIF (BioGRID) [PMID 29845934]; MORF4L2 (BioGRID) [PMID 29845934]; MOV10 (BioGRID) [PMID 22658674, 29845934]; MPG (BioGRID) [PMID 29845934]; MRGBP (BioGRID) [PMID 29845934]; MRPL11 (BioGRID) [PMID 29845934]; MRPL12 (BioGRID) [PMID 29845934]; MRPL22 (BioGRID) [PMID 29845934]; MRPL24 (BioGRID) [PMID 29845934]; MRPL41 (BioGRID) [PMID 29845934]; MRPL54 (BioGRID) [PMID 29845934]; MRPL58 (BioGRID) [PMID 29845934]; MRPS11 (BioGRID) [PMID 29845934]; MRPS15 (BioGRID) [PMID 29845934]; MRPS16 (BioGRID) [PMID 29845934]; MRPS17 (BioGRID) [PMID 29845934]; MRPS18B (BioGRID) [PMID 29845934]; MRPS18C (BioGRID) [PMID 29845934]; MRPS2 (BioGRID) [PMID 29845934]; MRPS21 (BioGRID) [PMID 29845934]; MRPS22 (BioGRID) [PMID 29845934]; MRPS23 (BioGRID) [PMID 29845934].
HEXIM1 interacts with MRPS26 (BioGRID) [PMID 29845934]; MRPS27 (BioGRID) [PMID 29845934]; MRPS28 (BioGRID) [PMID 29845934]; MRPS31 (BioGRID) [PMID 29845934]; MRPS34 (BioGRID) [PMID 29845934]; MRPS35 (BioGRID) [PMID 29845934]; MRPS5 (BioGRID) [PMID 29845934]; MRPS7 (BioGRID) [PMID 29845934]; MRPS9 (BioGRID) [PMID 29845934]; MTA2 (BioGRID) [PMID 29845934]; MTHFD1 (BioGRID) [PMID 29845934]; MYC (BioGRID) [PMID 36424410]; MYH9 (BioGRID) [PMID 29845934]; MYL12A (BioGRID) [PMID 29845934]; MYL12B (BioGRID) [PMID 29845934]; MYL6 (BioGRID) [PMID 29845934]; MYL6B (BioGRID) [PMID 29845934]; MYL9 (BioGRID) [PMID 29845934]; NACA (BioGRID) [PMID 29845934]; NAP1L1 (BioGRID) [PMID 29845934]; NAP1L4 (BioGRID) [PMID 29845934]; NCAPD2 (BioGRID) [PMID 29845934]; NCAPH (IntAct/BioGRID) [PMID 26496610]; NCBP1 (BioGRID) [PMID 29845934]; NCL (BioGRID) [PMID 29845934].
HEXIM1 interacts with NCOA6 (HPRD) [PMID 17500065]; NDC80 (BioGRID) [PMID 33961781]; NDUFA12 (BioGRID) [PMID 29845934]; NHERF1 (BioGRID) [PMID 35271311]; NKRF (BioGRID) [PMID 29845934]; NONO (IntAct/BioGRID) [PMID 24981860, 29845934]; NOP14 (BioGRID) [PMID 29845934]; NPM1 (BioGRID) [PMID 29845934]; NPM3 (BioGRID) [PMID 29845934]; NSF (BioGRID) [PMID 29845934]; NSMAF (IntAct/BioGRID) [PMID 26186194, 28514442, 33961781]; NSUN3 (BioGRID) [PMID 29845934]; NUBP2 (BioGRID) [PMID 29845934]; NUCKS1 (BioGRID) [PMID 26344197]; NUDT21 (IntAct/BioGRID) [PMID 24981860]; NUFIP2 (IntAct/BioGRID) [PMID 24981860]; NUSAP1 (IntAct/BioGRID) [PMID 24981860]; NXF1 (BioGRID) [PMID 22658674]; OSBPL1A (IntAct/BioGRID) [PMID 26186194, 28514442, 29845934, 33961781]; P4HB (BioGRID) [PMID 29845934]; PABPC1 (BioGRID) [PMID 29845934]; PABPC1L (BioGRID) [PMID 29845934]; PABPC3 (BioGRID) [PMID 29845934]; PABPC4 (BioGRID) [PMID 29845934]; PAGR1 (HPRD) [PMID 17500065].
HEXIM1 interacts with PAICS (BioGRID) [PMID 29845934]; PARP1 (BioGRID) [PMID 29845934]; PARP2 (HPRD) [PMID 15109492]; PAXIP1 (HPRD) [PMID 17500065]; PCBP1 (BioGRID) [PMID 29845934]; PCBP2 (BioGRID) [PMID 29845934]; PCBP3 (BioGRID) [PMID 29845934]; PCBP4 (BioGRID) [PMID 29845934]; PCMT1 (BioGRID) [PMID 29845934]; PCNA (BioGRID) [PMID 29845934]; PDIA4 (BioGRID) [PMID 29845934]; PDIA6 (BioGRID) [PMID 29845934]; PFN1 (BioGRID) [PMID 29845934]; PGK1 (BioGRID) [PMID 29845934]; PHB1 (BioGRID) [PMID 29845934]; PHB2 (BioGRID) [PMID 29845934]; PHF5A (BioGRID) [PMID 29845934]; PHGDH (BioGRID) [PMID 29845934]; PIN4 (BioGRID) [PMID 29845934]; PIP5K1A (BioGRID) [PMID 29845934]; PKM (BioGRID) [PMID 29845934]; PLEKHA4 (BioGRID) [PMID 31091453]; PLS1 (BioGRID) [PMID 29845934]; PLS3 (BioGRID) [PMID 29845934]; POLA2 (BioGRID) [PMID 22863883].
HEXIM1 interacts with POLDIP3 (BioGRID) [PMID 29845934]; POLQ (BioGRID) [PMID 29845934]; POLR2A (DIP) [PMID 20562857]; POLRMT (BioGRID) [PMID 29845934]; POMT2 (BioGRID) [PMID 29845934]; POP1 (IntAct/BioGRID) [PMID 24981860, 29845934]; POTEE (BioGRID) [PMID 29845934]; POTEF (BioGRID) [PMID 29845934]; POTEI (BioGRID) [PMID 29845934]; POTEJ (BioGRID) [PMID 29845934]; POTEKP (BioGRID) [PMID 29845934]; PPA1 (BioGRID) [PMID 29845934]; PPIA (BioGRID) [PMID 29845934]; PPIAL4A (BioGRID) [PMID 29845934]; PPIB (BioGRID) [PMID 29845934]; PPIL4 (IntAct/BioGRID) [PMID 24981860]; PPM1G (BioGRID) [PMID 26324325]; PPP1CB (IntAct/BioGRID) [PMID 24981860]; PPP1R10 (IntAct/BioGRID) [PMID 24981860]; PRDX1 (BioGRID) [PMID 29845934]; PRDX2 (BioGRID) [PMID 29845934]; PRDX3 (BioGRID) [PMID 29845934]; PRDX4 (BioGRID) [PMID 29845934]; PRKDC (BioGRID) [PMID 29845934, 35831314]; PRMT5 (BioGRID) [PMID 29845934].
HEXIM1 interacts with PRMT6 (BioGRID) [PMID 29845934]; PRPF19 (BioGRID) [PMID 29845934]; PRPF4 (BioGRID) [PMID 29845934]; PRPF6 (BioGRID) [PMID 29845934]; PRPF8 (BioGRID) [PMID 29845934]; PRPH (BioGRID) [PMID 29845934]; PSMA1 (BioGRID) [PMID 29845934]; PSMA2 (BioGRID) [PMID 29845934]; PSMA3 (BioGRID) [PMID 29845934]; PSMA4 (BioGRID) [PMID 29845934]; PSMA6 (BioGRID) [PMID 29845934]; PSMA7 (BioGRID) [PMID 29845934]; PSMA8 (BioGRID) [PMID 29845934]; PSMB1 (BioGRID) [PMID 29845934]; PSMB3 (BioGRID) [PMID 29845934]; PSMB5 (BioGRID) [PMID 29845934]; PSMB6 (BioGRID) [PMID 29845934]; PSMC1 (BioGRID) [PMID 29845934]; PSMC2 (BioGRID) [PMID 29845934]; PSMC3 (BioGRID) [PMID 29845934]; PSMC4 (BioGRID) [PMID 29845934]; PSMC5 (BioGRID) [PMID 29845934]; PSMC6 (BioGRID) [PMID 29845934]; PSMD1 (BioGRID) [PMID 29845934]; PSMD11 (BioGRID) [PMID 29845934].
HEXIM1 interacts with PSMD12 (BioGRID) [PMID 29845934]; PSMD13 (BioGRID) [PMID 29845934]; PSMD14 (BioGRID) [PMID 29845934]; PSMD2 (BioGRID) [PMID 29845934]; PSMD3 (BioGRID) [PMID 29845934]; PSMD4 (BioGRID) [PMID 29845934]; PSMD7 (BioGRID) [PMID 29845934]; PSPC1 (IntAct/BioGRID) [PMID 24981860]; PTAFR (BioGRID) [PMID 29845934]; PTBP1 (BioGRID) [PMID 29845934]; PTCD3 (BioGRID) [PMID 29845934]; PTMA (BioGRID) [PMID 29845934]; PTPRD (BioGRID) [PMID 29845934]; PUF60 (BioGRID) [PMID 29845934]; PURB (BioGRID) [PMID 29845934]; PUSL1 (BioGRID) [PMID 29845934]; PYCR3 (BioGRID) [PMID 29845934]; RAB10 (BioGRID) [PMID 29845934]; RAB11A (BioGRID) [PMID 29845934]; RAB11B (BioGRID) [PMID 29845934]; RAB12 (BioGRID) [PMID 29845934]; RAB14 (BioGRID) [PMID 29845934]; RAB15 (BioGRID) [PMID 29845934]; RAB1A (BioGRID) [PMID 29845934]; RAB1B (BioGRID) [PMID 29845934].
HEXIM1 interacts with RAB30 (BioGRID) [PMID 29845934]; RAB33B (BioGRID) [PMID 29845934]; RAB35 (BioGRID) [PMID 29845934]; RAB37 (BioGRID) [PMID 29845934]; RAB39A (BioGRID) [PMID 29845934]; RAB39B (BioGRID) [PMID 29845934]; RAB3A (BioGRID) [PMID 29845934]; RAB3B (BioGRID) [PMID 29845934]; RAB3C (BioGRID) [PMID 29845934]; RAB3D (BioGRID) [PMID 29845934]; RAB43 (BioGRID) [PMID 29845934]; RAB4A (BioGRID) [PMID 29845934]; RAB4B (BioGRID) [PMID 29845934]; RAB6A (BioGRID) [PMID 29845934]; RAB6B (BioGRID) [PMID 29845934]; RAB8A (BioGRID) [PMID 29845934]; RAB8B (BioGRID) [PMID 29845934]; RABGAP1L (BioGRID) [PMID 29845934]; RADX (BioGRID) [PMID 29845934]; RAN (BioGRID) [PMID 29845934]; RANBP9 (BioGRID) [PMID 29845934]; RARA (BioGRID) [PMID 29845934]; RARS1 (BioGRID) [PMID 29845934]; RBBP4 (BioGRID/HPRD) [PMID 12670868, 29845934]; RBBP5 (HPRD) [PMID 15199122, 16253997, 16603732, 17500065].
HEXIM1 interacts with RBBP7 (BioGRID/HPRD) [PMID 12670868, 29845934]; RBM14 (BioGRID) [PMID 29845934]; RBM27 (BioGRID) [PMID 29845934]; RBM4 (BioGRID) [PMID 29845934]; RBMX (BioGRID) [PMID 29845934]; RBMXL1 (BioGRID) [PMID 29845934]; RECQL4 (BioGRID) [PMID 29229926]; RELA (BioGRID/HPRD) [PMID 12581153]; RFC3 (BioGRID) [PMID 29845934]; RFC4 (BioGRID) [PMID 29845934]; RFC5 (BioGRID) [PMID 29845934]; RN7SK (BioGRID) [PMID 12832472, 14580347, 15169877, 15201869, 15713661, 16109377 and 2 more]; RNF20 (BioGRID) [PMID 29845934]; RNPS1 (BioGRID) [PMID 33961781]; RPL10 (BioGRID) [PMID 29845934]; RPL10A (BioGRID) [PMID 29845934]; RPL10L (BioGRID) [PMID 29845934]; RPL11 (BioGRID) [PMID 29845934]; RPL12 (BioGRID) [PMID 29845934]; RPL13 (BioGRID) [PMID 29845934]; RPL14 (BioGRID) [PMID 29845934]; RPL17 (BioGRID) [PMID 29845934]; RPL19 (BioGRID) [PMID 29845934]; RPL21 (BioGRID) [PMID 29845934]; RPL22 (BioGRID) [PMID 29845934].
HEXIM1 interacts with RPL23 (BioGRID) [PMID 29845934]; RPL23A (IntAct/BioGRID) [PMID 24981860, 29845934]; RPL24 (BioGRID) [PMID 29845934]; RPL26 (BioGRID) [PMID 29845934]; RPL26L1 (BioGRID) [PMID 29845934]; RPL27 (BioGRID) [PMID 29845934]; RPL27A (BioGRID) [PMID 29845934]; RPL3 (BioGRID) [PMID 29845934]; RPL30 (BioGRID) [PMID 29845934]; RPL31 (BioGRID) [PMID 29845934]; RPL35 (BioGRID) [PMID 29845934]; RPL36 (BioGRID) [PMID 29845934]; RPL36A (BioGRID) [PMID 29845934]; RPL36AL (BioGRID) [PMID 29845934]; RPL38 (BioGRID) [PMID 29845934]; RPL5 (BioGRID) [PMID 29845934]; RPL7 (BioGRID) [PMID 29845934]; RPL7A (BioGRID) [PMID 29845934]; RPL8 (IntAct/BioGRID) [PMID 24981860, 29845934]; RPL9 (BioGRID) [PMID 29845934]; RPL9P7 (BioGRID) [PMID 29845934]; RPL9P8 (BioGRID) [PMID 29845934]; RPLP0 (BioGRID) [PMID 29845934]; RPLP0P6 (BioGRID) [PMID 29845934]; RPLP1 (BioGRID) [PMID 29845934].
HEXIM1 interacts with RPLP2 (BioGRID) [PMID 29845934]; RPN1 (BioGRID) [PMID 29845934]; RPN2 (BioGRID) [PMID 29845934]; RPP30 (BioGRID) [PMID 29845934]; RPS10 (BioGRID) [PMID 29845934]; RPS10P5 (BioGRID) [PMID 29845934]; RPS11 (BioGRID) [PMID 29845934]; RPS12 (BioGRID) [PMID 29845934]; RPS13 (BioGRID) [PMID 29845934]; RPS14 (BioGRID) [PMID 29845934]; RPS15 (BioGRID) [PMID 29845934]; RPS15A (BioGRID) [PMID 29845934]; RPS16 (BioGRID) [PMID 29845934]; RPS17 (BioGRID) [PMID 29845934]; RPS18 (BioGRID) [PMID 29845934]; RPS19 (IntAct/BioGRID) [PMID 24981860, 29845934]; RPS2 (BioGRID) [PMID 29845934]; RPS20 (BioGRID) [PMID 29845934]; RPS21 (BioGRID) [PMID 29845934]; RPS23 (BioGRID) [PMID 29845934]; RPS24 (BioGRID) [PMID 29845934]; RPS25 (BioGRID) [PMID 29845934]; RPS26 (BioGRID) [PMID 29845934]; RPS27 (BioGRID) [PMID 29845934]; RPS27A (BioGRID) [PMID 29845934, 33961781].
HEXIM1 interacts with RPS27L (BioGRID) [PMID 29845934]; RPS28 (BioGRID) [PMID 29845934]; RPS29 (BioGRID) [PMID 29845934]; RPS3 (BioGRID) [PMID 29845934, 33961781]; RPS3A (BioGRID) [PMID 29845934]; RPS4X (BioGRID) [PMID 29845934]; RPS4Y1 (BioGRID) [PMID 29845934]; RPS4Y2 (BioGRID) [PMID 29845934]; RPS5 (BioGRID) [PMID 29845934]; RPS6 (BioGRID) [PMID 29845934]; RPS7 (BioGRID) [PMID 29845934]; RPS8 (BioGRID) [PMID 29845934]; RPS9 (BioGRID) [PMID 29845934]; RPSA (IntAct/BioGRID) [PMID 24981860, 29845934]; RPTOR (BioGRID) [PMID 29845934]; RRAS (BioGRID) [PMID 29845934]; RRM1 (BioGRID) [PMID 29845934]; RRP15 (BioGRID) [PMID 29845934]; RTCB (BioGRID) [PMID 29845934]; RTN4IP1 (IntAct/BioGRID) [PMID 26186194, 28514442, 33961781]; RTRAF (BioGRID) [PMID 29845934]; RUVBL1 (BioGRID) [PMID 29845934]; RUVBL2 (BioGRID) [PMID 29845934]; S100A8 (BioGRID) [PMID 29845934]; SAP30 (HPRD) [PMID 12670868].
HEXIM1 interacts with SART1 (IntAct/BioGRID) [PMID 24981860]; SART3 (BioGRID) [PMID 29845934]; SCFD1 (BioGRID) [PMID 29845934]; SCN3A (BioGRID) [PMID 29845934]; SEC13 (BioGRID) [PMID 29845934]; SEPSECS (BioGRID) [PMID 29845934]; SERBP1 (BioGRID) [PMID 29845934]; SET (BioGRID) [PMID 29845934]; SETD1A (HPRD) [PMID 12670868, 16253997]; SF1 (BioGRID) [PMID 29845934]; SF3A1 (BioGRID) [PMID 29845934]; SF3A3 (BioGRID) [PMID 29845934]; SF3B1 (BioGRID) [PMID 29845934]; SF3B2 (BioGRID) [PMID 29845934]; SF3B3 (BioGRID) [PMID 29845934]; SF3B6 (BioGRID) [PMID 29845934]; SFPQ (IntAct/BioGRID) [PMID 24981860, 29845934]; SH3BP5L (IntAct/BioGRID) [PMID 28514442, 33961781]; SHMT2 (BioGRID) [PMID 22658674]; SIN3A (HPRD) [PMID 12670868]; SIN3B (HPRD) [PMID 12670868]; SKP1 (BioGRID) [PMID 29845934]; SLC25A11 (BioGRID) [PMID 29845934]; SLC25A3 (BioGRID) [PMID 29845934]; SLC25A31 (BioGRID) [PMID 29845934].
HEXIM1 interacts with SLC25A4 (BioGRID) [PMID 29845934]; SLC25A5 (BioGRID) [PMID 29845934]; SLC25A6 (BioGRID) [PMID 29845934]; SLC3A2 (BioGRID) [PMID 29845934]; SMARCA5 (BioGRID) [PMID 29845934]; SMARCC1 (BioGRID) [PMID 29845934]; SMARCC2 (BioGRID) [PMID 29845934]; SMARCE1 (BioGRID) [PMID 29845934]; SMC2 (BioGRID) [PMID 29845934]; SMC4 (BioGRID) [PMID 29845934]; SMPX (BioGRID) [PMID 29845934]; SND1 (BioGRID) [PMID 29845934]; SNRNP200 (BioGRID) [PMID 29845934]; SNRNP40 (BioGRID) [PMID 37689310]; SNRNP70 (BioGRID) [PMID 29802200]; SNRPA (BioGRID) [PMID 29845934]; SNRPA1 (BioGRID) [PMID 29845934]; SNRPB (BioGRID) [PMID 29845934]; SNRPC (BioGRID) [PMID 29845934]; SNRPD1 (BioGRID) [PMID 29845934]; SNRPD2 (BioGRID) [PMID 29845934]; SNRPD3 (BioGRID) [PMID 29845934]; SNRPE (BioGRID) [PMID 29845934]; SNRPN (BioGRID) [PMID 29845934]; SNU13 (BioGRID) [PMID 29845934].
HEXIM1 interacts with SRP14 (BioGRID) [PMID 29845934]; SRP19 (BioGRID) [PMID 29845934]; SRP68 (BioGRID) [PMID 29845934]; SRP72 (BioGRID) [PMID 29845934]; SRP9 (BioGRID) [PMID 29845934]; SRSF11 (BioGRID) [PMID 26344197]; SRSF2 (BioGRID) [PMID 29845934]; SRSF6 (BioGRID) [PMID 29845934, 33961781, 35831314]; SSB (BioGRID) [PMID 29845934]; SSBP1 (BioGRID) [PMID 29845934]; SSRP1 (BioGRID) [PMID 29845934]; ST13 (BioGRID) [PMID 29845934]; STAU1 (BioGRID) [PMID 30948266]; STK38L (BioGRID) [PMID 29845934]; SUPT16H (BioGRID) [PMID 29845934]; SUPT5H (HPRD) [PMID 14580347]; SURF2 (IntAct/BioGRID) [PMID 26186194, 28514442, 33961781]; SYNCRIP (BioGRID) [PMID 29845934]; TAF1 (BIND) [PMID 12808131]; TAF15 (BioGRID) [PMID 29845934]; TAF2 (IntAct/BioGRID) [PMID 24981860]; TAF9 (BioGRID) [PMID 29845934]; TAGLN2 (BioGRID) [PMID 29845934]; TAGLN3 (BioGRID) [PMID 29845934]; TBP (DIP) [PMID 20562857].
HEXIM1 interacts with TBR1 (BioGRID) [PMID 29845934]; TCAF1 (BioGRID) [PMID 29845934]; TCEA1 (IntAct/DIP) [PMID 20562857]; TCOF1 (BioGRID) [PMID 29845934]; TCP1 (BioGRID) [PMID 29845934]; TERF1 (IntAct/BioGRID) [PMID 21044950]; TERF2 (IntAct/BioGRID) [PMID 21044950]; TFAM (BioGRID) [PMID 29845934]; TGM3 (BioGRID) [PMID 29845934]; THRAP3 (BioGRID) [PMID 29845934]; THUMPD1 (BioGRID) [PMID 29845934]; TMEM64 (BioGRID) [PMID 29845934]; TMX1 (BioGRID) [PMID 29845934]; TNFRSF1B (BioGRID) [PMID 33961781]; TOP1 (IntAct/BioGRID) [PMID 24981860, 29845934]; TOX4 (IntAct/BioGRID) [PMID 24981860]; TP53 (BioGRID) [PMID 22948151]; TP53BP1 (IntAct/BioGRID) [PMID 29656893]; TPI1 (BioGRID) [PMID 29845934]; TRAP1 (BioGRID) [PMID 29845934]; TRIM21 (BioGRID) [PMID 29845934]; TRIM28 (BioGRID) [PMID 29845934]; TRIM67 (BioGRID) [PMID 36215168]; TRMT10C (BioGRID) [PMID 29845934]; TRMT1L (BioGRID) [PMID 29845934].
HEXIM1 interacts with TRMT61B (BioGRID) [PMID 29845934]; TSEN15 (HPRD) [PMID 15109492]; TSEN54 (HPRD) [PMID 15109492]; TTN (BioGRID) [PMID 29845934]; TUBA1A (BioGRID) [PMID 29845934]; TUBA1B (BioGRID) [PMID 29845934]; TUBA1C (BioGRID) [PMID 29845934]; TUBA3E (BioGRID) [PMID 29845934]; TUBA4A (BioGRID) [PMID 29845934]; TUBA8 (BioGRID) [PMID 29845934]; TUBAL3 (BioGRID) [PMID 29845934]; TUBB (BioGRID) [PMID 29845934]; TUBB1 (BioGRID) [PMID 29845934]; TUBB2A (BioGRID) [PMID 29845934]; TUBB2B (BioGRID) [PMID 29845934]; TUBB3 (BioGRID) [PMID 29845934]; TUBB4A (BioGRID) [PMID 29845934]; TUBB4B (BioGRID) [PMID 29845934]; TUBB6 (BioGRID) [PMID 29845934]; TUBB8 (BioGRID) [PMID 29845934]; TULP3 (BioGRID) [PMID 33187986]; TWNK (IntAct/BioGRID) [PMID 26186194, 28514442, 29845934, 33961781]; TXN (BioGRID) [PMID 29845934]; TXNDC5 (BioGRID) [PMID 29845934]; U2AF1 (BioGRID) [PMID 29845934].
HEXIM1 interacts with U2AF1L4 (BioGRID) [PMID 29845934]; U2AF2 (DIP) [PMID 20562857]; UBA1 (BioGRID) [PMID 29845934]; UBA52 (BioGRID) [PMID 29845934, 33961781]; UBAP2L (BioGRID) [PMID 29845934]; UBB (BioGRID) [PMID 29845934, 33961781]; UBC (BioGRID) [PMID 29845934, 33961781]; UBE2M (BioGRID) [PMID 29845934]; UBE2N (BioGRID) [PMID 29845934]; UBE2NL (BioGRID) [PMID 29845934]; UBE2O (BioGRID) [PMID 26186194, 29845934]; USP11 (BioGRID) [PMID 29845934]; USP9X (BioGRID) [PMID 29845934]; USP9Y (BioGRID) [PMID 29845934]; VARS1 (BioGRID) [PMID 29845934]; VCP (BioGRID) [PMID 29845934]; VIM (BioGRID) [PMID 29845934]; VPS45 (HPRD) [PMID 17500065]; WASHC4 (BioGRID) [PMID 29845934]; WDR77 (HPRD) [PMID 16253997]; WDR82 (IntAct/BioGRID/HPRD) [PMID 16253997, 24981860]; WWP2 (BioGRID) [PMID 31048545]; XRCC5 (BioGRID) [PMID 29845934, 35831314]; XRCC6 (BioGRID) [PMID 29845934, 35831314]; XRN2 (BioGRID) [PMID 29845934].
HEXIM1 interacts with YBX1 (BioGRID) [PMID 29845934]; YBX2 (BioGRID) [PMID 29845934]; YBX3 (BioGRID) [PMID 29845934]; YES1 (BioGRID) [PMID 29845934]; YTHDC2 (BioGRID) [PMID 29845934]; YWHAE (BioGRID) [PMID 29845934]; YWHAG (BioGRID) [PMID 29845934]; YWHAQ (BioGRID) [PMID 29845934]; YWHAZ (BioGRID) [PMID 29845934]; YY1 (IntAct/BioGRID) [PMID 24981860]; ZC3H15 (BioGRID) [PMID 29845934]; ZC3HAV1 (BioGRID) [PMID 29845934]; ZDHHC5 (IntAct) [PMID 31402609]; ZFR (BioGRID) [PMID 29845934]; ZNF12 (BioGRID) [PMID 29845934]; ZNF735 (BioGRID) [PMID 29845934]; ZRANB1 (BioGRID) [PMID 35944360].
HEXIM1 is in a complex with CCNT1 (CORUM) [PMID 12832472, 14580347, 16109377, 18483487]; CDK9 (CORUM) [PMID 12832472, 14580347, 16109377, 18483487]; LARP7 (CORUM) [PMID 18483487]; MATR3 (CORUM) [PMID 28712728]; NONO (CORUM) [PMID 28712728]; PRKDC (CORUM) [PMID 28712728]; PSPC1 (CORUM) [PMID 28712728]; RBM14 (CORUM) [PMID 28712728]; SFPQ (CORUM) [PMID 28712728]; XRCC5 (CORUM) [PMID 28712728]; XRCC6 (CORUM) [PMID 28712728].